Organism: Bos taurus
Source: Gene Ontology annotations
Aspect: biological process
Evidence codes: IBA biological aspect of ancestor; IEA electronic annotation; IEP expression pattern; ISS sequence or structural similarity

Genes annotated directly (7):
- PTAFR (platelet activating factor receptor): involved in, IEP PMID:11438398
- NPPA (natriuretic peptide A): involved in, ISS; IEA
- MMP2 (matrix metallopeptidase 2): involved in, IEA
- HPGD (15-hydroxyprostaglandin dehydrogenase): involved in, ISS; IBA
- IGFBP5 (insulin like growth factor binding protein 5): involved in, IEA
- STAT5A (signal transducer and activator of transcription 5A): involved in, ISS
- STAT5B (signal transducer and activator of transcription 5B): involved in, ISS

Genes annotated directly: involved in, IBA (6):
- CSH2 (chorionic somatomammotropin hormone 2)
- PRL (prolactin)
- PRP1 (prolactin-related protein 1)
- PRP2 (prolactin-related protein 2)
- PRP3 (prolactin-related protein 3)
- PRP4 (prolactin-related protein 13)

Further genes annotated to more specific terms (13):
APLF CYP27B1 DCAF13 EMP2 GHRL PARP1 PARP2 PTN SMAD2 SMAD3 SOD1 TMED2 TPPP3

GO term: female pregnancy
The set of physiological processes that allow an embryo or foetus to develop within the body of a female animal. It covers the time from fertilization of a female ovum by a male spermatozoon until birth.
Identifier: GO:0007565
Synonyms: gestation
Parent terms: is a multi-organism reproductive process; is a multi-multicellular organism process
Child terms with annotated genes: embryo implantation (7); maternal process involved in female pregnancy (8); embryonic process involved in female pregnancy (1)
